Gene list: cerebellum
Species: Homo sapiens
Database: Harmonizome dataset TISSUES Curated Tissue Protein Expression Evidence Scores
Description: A large dorsally projecting part of the brain concerned especially with the coordination of muscles and the maintenance of bodily equilibrium, situated between the brain stem and the back of the cerebrum , and formed in humans of two lateral lobes and a median lobe. (BRENDA Tissue and Enzyme Source Ontology, BTO_0000232)
Set type: tissue
Association: protein-tissue associations by integrating evidence from manual literature curation
Measurement: association by literature curation

Genes (875):
PRB4 SNUPN POLD2 TRAPPC9 PGRMC1 FGFR4 IL16 VDAC1 PTPN23 ST8SIA5 P2RX2 H4C13 MAPK4 STK35 TTC8 RIPOR1 BBOF1 ZNF454 RPL7A PNMA1 PLEKHG4 TMEM44 NAPG GJB3 RPS3
TRIM52 RPL23 FYB1 NGFR RTN4 ASB16 B4GALNT4 BTN2A2 H4C16 COPS2 NUTF2 ARF1 PNPLA6 ARL5A DAO SLC47A1 MTCL2 LACTB RPL31 SNAP91 CTNNA1 PPT1 RNPC3 CDR2 CAP1
EIF4E3 ESYT3 VARS2 HYAL4 NAT10 ATP8B2 ITGB4 ZNF765 GHRHR PENK ZC4H2 CACNG8 ERBIN ZNF638 ASPHD2 RDH12 MRPL42 TCEAL7 ZFYVE28 KRT83 CNTN6 DKK1 MMAA PEX14 TTYH3
SCG3 GSTA4 VMA22 CRB1 H4C5 ETFB RBFOX3 RPS23 PCSK9 MGAT3 GPR37L1 NSMAF TSPAN13 NSF CDH18 KCNJ3 DLG4 SAMD9 RPS3A POMC SLC4A1 ERCC1 TTC9B INPP5J USP31
PSMD4 ACAP1 RPS29 ZNF521 PTGES3 MAN2C1 NREP EIF1AX GTF2H2 NMU CNBP GH1 DRC11 CFAP20 TRAPPC4 IFT122 PRODH COA4 SLC26A10P NIPBL BICD1 ADGRF3 RPS7 ATP6V1A ATAD2
LMTK1 CHMP2B FAM174A RPL30 GPR179 RAP1GAP2 PMF1 GNRHR BRPF1 SNX2 GPR50 RPS15A C1orf174 GALNT13 CSE1L OXCT1 CLCN4 HNRNPA1 POMT2 RNF168 VBP1 JAML ARF3 GRIN2B PHKG2
EIF2A ABL1 NEURL2 CLDN9 AUP1 OTUD6B CCDC62 SLC12A4 FNBP1L SMDT1 WIPF2 RPL29 SPRY3 PTTG3P PIGK CCT8 ZNF708 PNMA2 SSBP3 TCEAL4 CKMT1A COQ5 GAL NRBP2 TXN
NFKBIA NAGK ITM2B METTL6 PAX5 GIPC1 PLEKHB2 SLC18B1 NRBF2 GET3 AVPI1 PAPLN ZNF365 MSTO1 TIMP4 SYNE1 FRMD3 ZNF574 ATP5MG TMEM229B SLC35F1 APP FADS1 UNC13C RAB27A
LCMT1 BKGD SLC6A12 OTOR LDAF1 INSIG2 ZCCHC12 DYNLL1 EIF3K SLC4A10 RHBDD2 QDPR FADS6 TEF RPL24 HVCN1 DGKZ ARHGAP5 MTCL1 RPS6KL1 MSH6 C9orf72 FTH1 ABHD17A RAB3A
SRCIN1 RPL36A PLXDC1 TTYH1 RNF113A AFF2 ZBTB33 ATP1A1 ZBTB39 NTAQ1 CGA DPF1 SSR3 NFKBIZ PRDX2 MED13L RAB10 KCTD14 NUDC GRM4 RPL32 CSDE1 CPLX1 CEBPD GLI3
NDUFV1 DTX3 LHB PPP2R3C COX6B1 AAMDC FLVCR2 KCND1 RGS9BP LHX1 IFI6 SNX3 KLHL8 POPDC3 TXNDC9 PSMC1 PPP4R1 ASAH1 SLC25A43 CCT7 TP53BP1 AP3B2 NACA3P VPS25 CAMK4
CACNA1A KAT7 RNF180 RACK1 PAX6 GAMT BOLA1 RHBG NUP54 SYT15 UBE4B NTNG1 CCSER2 CFLAR SLC35E2A TRAPPC2L SMPX OR12D2 SMYD4 ACOT4 ATP2A2 HMG20B EDNRA GTF3C6 SLC1A3
CALB1 KCNK9 PSMA6 PHYHIPL CYBC1 FKBP7 FGFR2 KCNK10 ARSB BBOX1 ATXN1 QPCT NSUN7 OLA1 PSRC1 SLC35E2B H1-3 HAUS3 CIZ1 NDUFB9 MALSU1 PRKAR1B NOVA1 LAMC2 NDUFV3
MRPS21 ATF3 TRAK2 ASIC4 CLP1 MCEMP1 COX17 C14orf132 WSCD2 MACROH2A1 R3HCC1L H4C3 ZNF860 BABAM1 ODF2L CYTH1 ZNF28 JKAMP STXBP5 KIZ DEPDC5 ZFYVE21 SLC50A1 IL36A TMEM120B
SYNGR1 TOM1 TUBB FBXO15 CWC15 ZP2 UST PPFIA4 ADAM22 MYO15A GABARAPL2 ZNF565 SLC46A3 KRT72 CNTN5 FGF5 PIWIL4 MRPS18B SYPL2 LRP6 RYR2 SPTBN5 RPLP2 ATAD1 H4C12
MPP1 SPOCK1 RNF25 VN1R1 MEAF6 CCDC136 BARHL1 TMSB4X KCNJ6 ZFR CCDC92 LMBR1L TENT4A FLRT2 PTCHD1 DPM1 PDCL CACNG3 CFAP47 MAPK13 SGPL1 UROS PHLDA3 PRKCQ SLC6A15
MGST3 SON HAPLN2 NDUFB8 RPS6KA6 GNG5 DROSHA RLF C15orf61 TTLL7 VAMP2 IRAK1BP1 THRB RPS20 MAP3K4 CAPRIN2 H4C8 DOLPP1 CHCHD10 KY OR10J1 H4C15 ZIC4 SRRM4 MAD2L2
DIS3L2 AMT HNRNPA1L2 SSBP2 HNRNPC HNMT ZNF688 HPCAL4 NDRG4 SYNJ1 PDCD5 SYT4 ATP6V1D TMCC2 H4C11 RAN NCOR2 GABRA2 SCD COX16 GABBR1 PTPN12 TMOD2 MTUS2 BAP1
GRIN2A BEND6 KNDC1 FIBP CCT3 OCIAD1 GABBR2 POU1F1 PLAGL1 TPPP3 CACNG2 KRTAP22-1 MYH2 AMPH RPL28 DOC2A WDR83OS MOAP1 CHD1 RAB11FIP3 HIF3A IFT46 ZNF354B ANKRD28 CPLX2
KTN1 NUDT18 CBLN1 POLG2 CANX NQO2 DIPK2A TTBK2 TMEM179 TARS3 HMGCLL1 MAOA CYP26B1 DAPK1 GADL1 GRID2IP UBE2Q1 APBB1 RNFT1 CABP1 SSX2IP BEX3 DPH5 H4C14 DAD1
PI16 CRB2 GGPS1 TUBA4A ZNF12 NAP1L5 AAK1 C1QTNF3 CALCRL ZIC1 TRADD GNG3 MTOR EVPL DNAJC5 H4C1 KCNMA1 SNRPB2 PPP6C PTN ABI1 NPM2 SLC35G2 GHSR RPL37
DDIT4L WFDC9 GRB10 DDX46 CCAR1 H2AZ1 S100PBP SCG5 IFNA1 NPC1 COX18 TMEM14A KCNJ10 PRKAR2A GSTK1 MRPL33 ZNF512 RPS6 SLC16A3 TLR4 ELAVL2 MDH1 MRPS33 FAIM2 GRIA1
VCP COPS4 NOS1 LRIT3 RGN SCG2 MCF2L2 AMER2 ERO1B RAB8A SURF4 TRHR KCNJ5 ZNF684 CKMT1B SETD2 GNB5 TMEM9 CALB2 RASSF2 GLRA2 PVALB GATC EPM2A IL15
SLC35B1 MUS81 LPIN1 PEBP1 POLR1D EXOSC3 SCFD1 BROX C1QC HYOU1 POLR2G PCDHAC2 PLK5 NTF3 GABRA6 PTTG1 NDUFB1 NEUROD1 LETM1 SLC38A11 EEF1D SF1 SLC25A21 RUVBL1 ZSCAN4
GZF1 RPL26L1 H4C9 ALPL PRRT1 CYCS RPS26 FGGY STRAP OGN SNRPN EIF1B GCNT2 DMTF1 PTH1R ABHD17AP1 TUBA1A ULBP1 SPIN1 ATL2 NDRG2 SEZ6 ANKRD34A ZNF567 ATP1B3
HSP90AA1 IGSF1 ZFP2 CDKL1 CMPK1 CEP295 POLR2L KRT222 BLVRB AMER3 RPLP1 SNRNP200 RFX3 CACNA2D1 CKB CYB5D1 KIF15 MORC2 HDGF NAF1 COPG1 CCNG2 OTX2 TLE5 SCARB2
MRPL13 B4GALT5 CTSC TCEAL2 FN1 TASOR TOE1 AKAP8 CRHR1 ODAD2 EFCAB3 FGF1 GJA1 TRAF2 TVP23B PCBP3 SEZ6L2 CHGB KHDC1 TRIM67 TMEM182 MOV10L1 SEC11C ZNF195 YWHAH-AS1
GCAT NCOA3 UQCC2 ZNF577 PIGP ZNF593 ABR TPI1 WSB1 SAMM50 MYRFL RAB8B HS6ST1 TXNL4A NUDT4 CHCHD2 NINL ADAM11 CPLX4 CPLANE1 ILK PSMC5 RAB9B IMMP1L RPL19
HILPDA ACADVL GRID2 ZNF497 CARNS1 SYT14 SIRT7 CNNM4 FGA SARAF DPY19L3 AK9 TSEN54 PPP1R7 CHN2 SYT2 FAM171B ZNF846 ADAMTS18 ZNF350 ANKS6 ARK2C RPL39 GPR83 AFAP1L2
TEP1 RTRAF SLC25A23 NFU1 SNCAIP PHACTR1 H4C6 PCSK6 ATP6V1E1 CORO7 NDUFS3 ADRA1A MRO CNTN1 GPATCH11 ACHE CA10 CA8 ABHD12 ZNF273 SPEG PGK1 LDLRAD3 ITM2C DDX10
PITHD1 MED22 FSCN2 AHRR APOE GRIN1 CATSPER3 SNX18 CHGA PPM1K RMP64 CRYL1 RHOC AVPR1B APOD ABHD6 RPL10A BMP10 RBM25 KRTAP5-2 RSKR SLC25A28 RUNDC3A ST8SIA3 MET
GARNL3 ZNF471 IFNA13 TARS1 RHBDL3 SFI1 FDFT1 EXD3 PCDHA10 RSBN1L PHF3 VIPR1 DUSP11 TMEM132B SPP1 RPL37A HMGB1 C2CD5 NCOA6 NAP1L1 DLG2 KLHL2 CLIP3 ACOT7 DBNL
MAP2K5 ADCYAP1R1 MAP4 ING4 RASD1 GEMIN5 SSH3 NACA SGMS1 BCL2L2 NNAT GAS7 TMEM222 RBM48 NDUFA13 ZNF417 CNIH4 GABRA1 ARF4 RAB11B PHC2 H4C4 SCRN1 RPL27 UTS2B
GNG13 QPCTL SUMO2 ALDOC PPP1CB H4C2 RPS24 ANKH RAD21 TALDO1 SH3BP2 DYNC1LI1 CLN3 ADGRB3 ATP5F1E PDZD11 NUPR1 GRPEL2 SEBOX ATP6V0E2 RCN1 PYDC1 G6PC2 CDH17 UQCC1
CCNY NRG1 SUN1 YPEL4 LPL ARHGAP22 MSRA RALY UQCRQ CLCA4 SNRPE SPEN PPP1R17 HNRNPH1 CLEC18B SCGN LCN1 HAGHL IGF2 SAR1B FOLR2 LILRA4 FBXO2 POLR3H MDGA1
